BUB3 (Saccharomyces cerevisiae): relations recorded in curated interaction databases

BUB3 interacts with BUB1 (IntAct/BioGRID) [PMID 7969164, 10688190, 10704439, 10837255, 11283351, 11726501 and 11 more]; CDC20 (IntAct/BioGRID) [PMID 11726501, 14660704, 15879521]; CDC27 (IntAct) [PMID 15879521]; DSN1 (BioGRID) [PMID 21107429, 24402315]; SSA2 (IntAct) [PMID 19536198].
BUB3 is in a complex with BUB1 (IntAct) [PMID 10837255, 14681455, 17227844, 23174302, 24066227, 24402315]; CDC20 (IntAct) [PMID 14681455, 15879521, 17038540].